Organism: Mus musculus
Source: Alliance of Genome Resources disease annotations
Evidence codes: IEA electronic annotation

Associated genes (1):
- Foxred1 (FAD-dependent oxidoreductase domain containing 1): implicated via orthology, IEA based on FOXRED1 (Hsa)

Disease: nuclear type mitochondrial complex I deficiency 19
A nuclear type mitochondrial complex I deficiency that has material basis in homozygous or compound heterozygous mutation in the FOXRED1 gene on chromosome 11q24.2.
Identifier: DOID:0112085
Synonyms: FOXRED1-RELATED CONDITION; FOXRED1-RELATED DISORDERS; MC1DN19
Parent terms: is a autosomal recessive disease; is a nuclear type mitochondrial complex I deficiency
